GO term: positive regulation of neutrophil apoptotic process
Species: Sus scrofa
Database: Gene Ontology annotations
Description: Any process that activates or increases the frequency, rate, or extent of neutrophil apoptotic process.
Identifier: GO:0033031
Synonyms: up regulation of neutrophil apoptosis; up-regulation of neutrophil apoptosis; upregulation of neutrophil apoptosis
Parent terms: is a positive regulation of immune system process; is a regulation of neutrophil apoptotic process; is a positive regulation of myeloid cell apoptotic process; is a positive regulation of leukocyte apoptotic process
Regulates: positively regulates neutrophil apoptotic process
Aspect: biological process
Evidence codes: IEA electronic annotation

Genes annotated directly (3):
- ANXA1 (annexin A1): involved in, IEA
- PIK3CB (phosphatidylinositol-4,5-bisphosphate 3-kinase catalytic subunit beta): involved in, IEA
- PIK3CD (phosphatidylinositol-4,5-bisphosphate 3-kinase catalytic subunit delta): involved in, IEA
